Gene set: brain endothelial cell
Species: Homo sapiens
Database: Harmonizome dataset TISSUES Text-mining Tissue Protein Expression Evidence Scores
Set type: tissue
Association: protein-tissue associations from automated text-mining of biomedical literature
Measurement: association by text-mining

Genes (240):
CLDN5, OCLN, TJP1, ABCB1, ICAM1, BEND3, VCAM1, BEND5, CDH5, TRARG1, CAV1, TNF, IL1B, TJP2, MMP9, CCL2, SLC2A1, ABCG2, ABCC3, MRPS7, ANGPT1, PLAT, PTGS2, VWF, SELE,
CLDN1, CLDN7, ESAM, AKT1, F8, NECTIN4, ITGA4, TF, ALB, NOS3, CLN5, SLC22A23, TFRC, MMP2, AGER, F11R, CLDN3, CD36, TAP1, TAT, KNG1, VEGFA, EDN1, THBS1, SRC,
PLG, ARL5B, IFNB1, SCARB2, ANGPT2, LDLR, CAV2, FN1, HBA1, SLC35F2, CDC50A, HBA2, ABCC4, ST8SIA2, SCARB1, IL6, CCL3, CXCL12, ST6GALNAC5, CASP3, CMC2, FLT1, CADM1, RAC3, A4GALT,
RAC1, PTGES, TSC22D1, SERPINE1, P2RY2, THBS2, SLC22A17, SOD2, CXCL8, CCR5, FGF2, CTTN, SLC16A7, PTK2, CORO1B, MAEA, SLC16A1, JUN, EEA1, DNAH8, SHB, HLA-B, CCR2, CXCR2, HMOX1,
THBD, CAT, MEOX2, CD4, MYLK, RAB34, ABCC1, INS, CDH2, NUCB1, GCNT4, CD81, ITM2A, NSL1, ALPG, ALPL, HIF1A, ALPP, GPR18, CCL5, TIMP1, SLC16A6, PROCR, GRK3, STX1A,
ARHGEF1, EDNRA, GFAP, ECE1, KCNK2, S100A10, APOE, HBEGF, CXCR1, NOX4, RHOA, STAT3, TMEM207, CXCL1, ICAM2, GRAP, CTSA, GRK1, GCNT1, RNF19B, LEP, GCNT2, KDR, EFNA4, UPF2,
AJUBA, SDC2, HSP90B1, AQP4, SLCO1C1, ENKUR, BDNF, PKIA, CRTAM, DECR1, BDKRB2, SLCO1B1, ERVW-1, B3GALT4, CASP8, TGFB1, SEMA3A, PRNP, ABCC5, RB1CC1, MAPK1, MTF1, SULT1A4, NT5E, INTU,
NRP1, APP, PTK2B, INSR, TRPC4, FGF1, CBS, TRPS1, NR1I2, KRT83, MOG, NFKBIA, PPARA, CD44, ADM, FGFR1, UGCG, GPR4, MAP2K6, RAC2, SLC5A6, UBR1, RTKN, NFE2L2, SULT1A1,
IRGM, C1QB, FABP5, POLK, PNP, LAP3, IL15, SLC27A1, NMBR, EFNA3, ABCB10, DPAGT1, FHL1, P2RY10, F3, THOP1, NR1I3, GCDH, IFIT1, MSN, HLA-DQA1, TOB1, ANXA7, NRCAM, LIFR,
ENO3, C1R, HDC, APOA1, SLC1A5, NDUFAB1, DBN1, MYLK3, C1S, NOVA2, AZU1, PCSK6, PREP, CDA, MCAM
